# Manganese Ion Transport (GO:0006828)

Organism: Homo sapiens
Source: Enrichr library GO Biological Process 2026
Set type: genes annotated to a Gene Ontology biological process
Resource: http://www.geneontology.org/

Genes (9):
- TMEM165 (transmembrane protein 165)
- SLC30A10 (solute carrier family 30 member 10)
- SLC39A14 (solute carrier family 39 member 14)
- SLC11A2 (solute carrier family 11 member 2)
- ATP2C2 (ATPase secretory pathway Ca2+ transporting 2)
- SLC11A1 (solute carrier family 11 member 1)
- ATP2C1 (ATPase secretory pathway Ca2+ transporting 1)
- SLC39A8 (solute carrier family 39 member 8)
- SLC41A2 (solute carrier family 41 member 2)
